# abnormal ascospore wall assembly

Organism: Schizosaccharomyces pombe
Source: PomBase single-locus phenotype annotations

A sporulation phenotype in which ascospore wall assembly is abnormal.

Genes whose perturbation gives this phenotype (3):
- bgs2 (spore wall 1,3-beta-glucan synthase catalytic subunit Bgs2): bgs2::his3 (disruption, Null, microscopy) PMID:11069657
- isp3 (protein isp3): isp3delta (deletion, cell growth assay) PMID:24623719; isp3delta (deletion, Other) PMID:40452482
- pik3 (phosphatidylinositol 3-kinase Pik3): pik3delta (deletion, microscopy) PMID:12557273

Identifier: FYPO:0000175
Parent terms: is a abnormal cellular component assembly; is a developmental process phenotype; is a abnormal meiotic cell cycle process; part of abnormal sporulation
